Peanut mottle virus (strain M): curated Gene Ontology annotations
Source: UniProt-GOA
Evidence codes: ISS sequence or structural similarity

host cell cytoplasm (cellular component, GO:0030430)
- O56075 (Genome polyprotein): located in, ISS

host cell cytoplasmic vesicle (cellular component, GO:0044161)
- O56075: located in, ISS

host cell nucleus (cellular component, GO:0042025)
- O56075: located in, ISS
